Cell type: Rheaume et al.Nat Commun.3, Retina
Species: Mus musculus
Database: CellMarker 2.0
Cell Ontology: CL:0000740
Papers: Single cell transcriptome profiling of retinal ganglion cells identifies cellular subtypes. Nature communications 2018 (PMID 30018341)
Tissue: Retina
Condition: normal

Marker genes (8):
- Shisa2 (shisa family member 2): single-cell sequencing (PMID 30018341)
- Apela (apelin receptor early endogenous ligand): single-cell sequencing (PMID 30018341)
- Cnih3 (cornichon family AMPA receptor auxiliary protein 3): single-cell sequencing (PMID 30018341)
- Fst (follistatin): single-cell sequencing (PMID 30018341)
- Lyve1 (lymphatic vessel endothelial hyaluronan receptor 1): single-cell sequencing (PMID 30018341)
- Met (met proto-oncogene, receptor tyrosine kinase): single-cell sequencing (PMID 30018341)
- Traf3ip3 (TRAF3 interacting protein 3): single-cell sequencing (PMID 30018341)
- Mc4r (melanocortin 4 receptor): single-cell sequencing (PMID 30018341)
